DNA damage sensor activity (GO:0140612)
Homo sapiens, miEAA, GO Annotations indirect mature

microRNAs (90):
- hsa-miR-4795-5p
- hsa-miR-4757-5p
- hsa-miR-6859-3p
- hsa-miR-3611
- hsa-miR-4430
- hsa-miR-424-5p
- hsa-miR-106a-5p
- hsa-miR-5193
- hsa-miR-4498
- hsa-miR-30a-5p
- hsa-miR-4762-5p
- hsa-miR-15b-5p
- hsa-miR-342-3p
- hsa-let-7c-3p
- hsa-miR-373-5p
- hsa-miR-4492
- hsa-miR-7843-3p
- hsa-miR-25-3p
- hsa-miR-30e-5p
- hsa-miR-15a-5p
- hsa-miR-3649
- hsa-miR-6744-3p
- hsa-miR-1182
- hsa-miR-513c-5p
- hsa-miR-595
- hsa-miR-3154
- hsa-miR-6793-3p
- hsa-miR-4328
- hsa-miR-371b-5p
- hsa-miR-524-5p
- hsa-miR-4453
- hsa-miR-155-5p
- hsa-miR-4446-3p
- hsa-miR-106b-5p
- hsa-miR-218-5p
- hsa-miR-762
- hsa-miR-1301-3p
- hsa-miR-492
- hsa-miR-3650
- hsa-miR-485-5p
- hsa-let-7g-3p
- hsa-miR-6801-3p
- hsa-miR-371a-5p
- hsa-miR-3074-3p
- hsa-miR-3144-3p
- hsa-miR-361-5p
- hsa-miR-505-5p
- hsa-miR-373-3p
- hsa-miR-30c-5p
- hsa-miR-4750-3p
- hsa-miR-127-5p
- hsa-miR-372-5p
- hsa-miR-103a-3p
- hsa-miR-520d-5p
- hsa-miR-3652
- hsa-miR-497-5p
- hsa-miR-6878-3p
- hsa-miR-514b-5p
- hsa-miR-30b-5p
- hsa-miR-493-5p
- hsa-miR-5196-3p
- hsa-miR-4538
- hsa-miR-2115-3p
- hsa-miR-3616-5p
- hsa-miR-2052
- hsa-miR-483-5p
- hsa-miR-7978
- hsa-miR-107
- hsa-miR-6810-3p
- hsa-miR-616-5p
- hsa-miR-494-3p
- hsa-miR-5001-5p
- hsa-miR-1306-5p
- hsa-miR-510-3p
- hsa-miR-195-5p
- hsa-miR-6838-5p
- hsa-miR-96-3p
- hsa-miR-331-3p
- hsa-miR-1184
- hsa-miR-30d-5p
- hsa-miR-3135b
- hsa-miR-197-3p
- hsa-miR-16-5p
- hsa-let-7a-2-3p
- hsa-miR-3065-3p
- hsa-miR-6846-3p
- hsa-miR-4732-3p
- hsa-miR-34a-5p
- hsa-miR-573
- hsa-miR-92a-3p
